microRNA set: AMMECR1L
Species: Homo sapiens
Database: miEAA, miRTarBase mature

microRNAs (38):
hsa-miR-3612, hsa-miR-650, hsa-miR-101-3p, hsa-miR-191-5p, hsa-miR-122b-3p, hsa-miR-581, hsa-miR-21-3p, hsa-miR-6505-3p, hsa-miR-8083, hsa-miR-182-5p, hsa-miR-29a-5p, hsa-miR-548f-5p, hsa-miR-621, hsa-miR-7161-3p, hsa-miR-500b-3p, hsa-miR-548g-5p, hsa-miR-4446-5p, hsa-miR-6511a-5p, hsa-miR-3679-3p, hsa-miR-877-3p, hsa-miR-1468-3p, hsa-miR-548aw, hsa-miR-1827, hsa-miR-1910-3p, hsa-miR-19b-3p,
hsa-miR-484, hsa-miR-196a-3p, hsa-miR-19a-3p, hsa-miR-2355-5p, hsa-miR-548aj-5p, hsa-miR-10a-5p, hsa-miR-15b-5p, hsa-miR-6840-3p, hsa-miR-499b-5p, hsa-miR-548x-5p, hsa-miR-4771, hsa-miR-423-3p, hsa-miR-221-3p
